# ZKSCAN1 (zinc finger with KRAB and SCAN domains 1)

Organism: Homo sapiens
Source: ChEA3 tissue library, all tissues
Content: genes co-expressed with the factor in samples of this tissue

Co-expressed genes (300):
TTC3, WSB1, SRGAP3, PTPRN2, AGO3, GSTA4, MAGED4B, FZD3, CRMP1, PAK3, SLC30A8, TUBA1A, PCDHB2, CADM1, SCG3, KMT2E, ZNF382, ATAT1, SCG5, FTO, AKAP9, RUFY3, MAP2, MSI2, TRIM2,
ADAMTSL3, UNC80, DPYSL5, TUBB2B, IP6K2, TTR, ZBTB20, SLC29A4, SYT11, ARFGEF3, TUSC3, MEIS2, FNBP1L, MYO6, CEP126, MAGED1, RFX3, FAM227A, KIF21A, PCSK2, TCAF1, CPE, SCGN, MPV17L, ODF2L,
CHGB, ZNF891, SLC4A8, BEX1, MAGED2, POLR2J3, ZNF785, N4BP2L2, MYEF2, MAPK10, MARCHF6, CD200, CEP89, PNISR, CSPG4P12, NREP, BLOC1S6, AFDN, SFT2D2, KIAA1958, GCG, ATCAY, CFC1, FSIP2, CADPS,
XPNPEP3, FNDC3A, ZNF587, USP11, LRIG2, KIAA1328, RAB3B, CCDC30, BAZ2B, OPRD1, FYB2, NOVA1, WTIP, ZNF556, FBXL20, ZNF445, GAD2, TMEM45A, NFASC, EPHX2, BEX2, CNTN4, CLASP2, DRAXIN, SLC35E3,
RBM5, SLC38A4, GTF2IRD2, ATXN7L3B, C18orf32, FBXO21, PTPN3, TM4SF4, JAKMIP2, RSPH3, TTYH1, NCMAP, RPAP2, KIF5C, RP3-403A15.5, ZC3H6, NOL4, FSD1L, CFAP221, ZNF568, TSLIG3C, KDM5B, GNG4, PCNX4, CHD7,
NKTR, ZNF621, CHD6, SMIM14, NEUROD1, KIF3A, RO60, SHTN1, TLCD2, SBF2, SANBR, ZNF674, GATAD1, MOB1B, C14orf132, PARM1, ARPIN, SAMD5, INA, ERO1B, RALGAPA1, HOOK3, ZNF283, HEPACAM2, TNRC6B,
FAM228B, PFN2, MBD5, ACVR1C, NKX2-2, ZNF793, UNC79, PIK3R3, IFT81, ZNF347, ST8SIA2, SSBP2, STK33, INTU, DBT, ZBTB8A, LRRC36, SETBP1, RASEF, MAGED4, MAGI2, MGAT4C, PLEKHA6, ZNF563, GUSBP2,
TNKS, LRCH3, ZNF791, WDR17, MIPOL1, TAOK1, ENPP2, ZNF470, RP11-1023L17.1, LINC02210, CDKL5, ELAPOR1, ZC3H13, CSRNP3, PPP1R9A, TCTN2, RGPD5, CBX5, NBEA, ZNF704, ZNF713, HUNK, ABAT, ZNF431, KPNA5,
GNRHR2, SPRYD4, CDH2, DIP2C, GLG1, GTF2I, EYS, REV3L, ZBTB8B, PATJ, DIXDC1, A1CF, KLC1, GFOD2, ZNF260, ZFP14, CYSLTR1, RBFOX2, GK5, GOLGB1, MAP6, ZNF7, TBC1D8B, CACNA1D, ZNF19,
POU3F3, CDH10, SMARCC2, GSTO2, MCF2L2, RUFY2, CACFD1, DOCK7, SPAG16, ZNF292, TUBB3, SPIRE2, TCTN1, FRK, NICN1, TAGLN3, ST18, NDN, TULP4, RPS6KA5, TCF23, TSPAN3, PCDHB16, KIDINS220, STOX2,
CLCN5, UBXN7, ZC3H14, CTC-281F24.3, GRM6, TMEM212, CYTH2, RP11-124L9.2, LSAMP, HCAR1, SLC35A3, RNF180, ZNF397, PUM1, CACNB4, DNAJC12, RGS12, WDPCP, CROCCP3, METTL2B, ELAVL4, EPM2AIP1, PAAF1, POGZ, BBIP1,
CHD9, C12orf76, ATP6V0A1, FAM221A, SULT1B1, FXYD6, DPY19L2P2, PCDHA4, KRABD2, IFT172, TMEM236, ZFP90, ARID1B, AMN1, SLC35E2B, USP49, FAXC, ANKRD65, P4HTM, CTNNA2, LONP2, CCDC57, TMEM192, PCLO, BMS1P9
